Leptospirosis
Homo sapiens, Enrichr library Rare Diseases AutoRIF ARCHS4 Predictions

Set type: genes associated with a disease
Resource: https://amp.pharm.mssm.edu/geneshot/

Genes (200):
PLEKHO2, TPP1, ARAP1, APOBR, HPR, TNFAIP2, ITIH1, PSAP, SIGLEC1, CHMP4B, SOCS3, SLC22A1, ACSL1, GAK, LAMP1, LILRB5, EFHD2, CYP27A1, C2, GNAI2, CTSD, PIK3R5, MAN2B1, PILRA, TLR2,
PLAUR, CFHR5, LYN, XXBAC-BPG116M5.17, ORM2, AFM, LILRB1, C1RL, CEBPB, ITGAX, ICAM1, IER3, C1QA, CTSS, TICAM1, ITIH4, DHX58, PIM3, CCR1, HELZ2, STX11, PPP1R18, PAH, FOSL2, C8A,
MBL2, CSF1R, ADGRE2, BCL3, SLC43A2, SPSB1, ACSM5, PLEKHM2, UNC93B1, APOA5, ABCD1, PARP12, MOB3C, CYP4A11, IL6R, F9, LILRB3, FCER1G, SQOR, CD68, LILRB4, TNIP1, HCK, IFNGR2, LILRB2,
UGT2B7, PRKCD, VASP, TNFRSF1A, SLC2A6, TOM1, TRAF1, TAP1, OSCAR, SLC15A3, NOD2, C8B, NPL, CTSZ, SPI1, CD14, SRC, STK40, ZC3H12A, ELF4, MAPKAPK2, CREG1, METRNL, THEMIS2, SIGLEC9,
CFHR2, RNF19B, LRG1, EHD1, PFKFB3, AGXT, NUCB1, TRIM25, EHBP1L1, KNG1, IL1RN, AP5B1, SLCO2B1, FLVCR2, HPX, GRN, TYMP, SPHK1, CPB2, AQP9, H6PD, CTSA, TYROBP, MTND4P20, ANXA11,
CCRL2, RAB20, APOC1, GAA, TDO2, EMILIN2, NINJ1, RXRA, NCF2, LAPTM5, HP, KCNQ1, FCGRT, TMBIM1, IFI30, CCR5, FTL, MAT1A, CYP2C8, CTDSP1, ARG1, HSD17B6, CYP2C9, ANGPTL3, TLR8,
PARP10, IL10RA, STAT6, SBNO2, STXBP2, LITAF, C4BPA, CXCL16, CD163, LAP3, OGFR, MVP, CD4, GBP2, AMPD3, ORM1, C3AR1, NFKB2, SOD2, SDS, TNFRSF1B, RHOG, RP5-966M1.6, TCIRG1, C5AR1,
PIK3AP1, MGAT1, CTSB, TMEM127, GPR84, CTSH, CYP2E1, FURIN, GRINA, ADORA2A, IL13RA1, NFKB1, TNFRSF14, ELL, IRAK2, CFB, MYO9B, MMP19, SLC2A2, LGALS9, DPYS, SIRPA, RELB, C1QC, SECTM1
